# cytoskeletal adaptor activity

Organism: Bos taurus
Source: Gene Ontology annotations
Aspect: molecular function
Evidence codes: IBA biological aspect of ancestor; IEA electronic annotation; ISS sequence or structural similarity

The binding activity of a protein that brings together a cytoskeletal protein (either a microtubule or actin filament, spindle pole body, or protein directly bound to them) and one or more other molecules, permitting them to function in a coordinated way.

Genes annotated directly (3):
- GAS2L2 (growth arrest specific 2 like 2): enables, ISS
- CEP57 (centrosomal protein 57): enables, IBA
- MICALL1 (MICAL like 1): enables, ISS

Genes annotated directly: enables, IEA (7):
- ADD2 (adducin 2)
- ANK1 (ankyrin 1)
- BAIAP2 (BAR/IMD domain containing adaptor protein 2)
- BICD1 (BICD cargo adaptor 1)
- BICD2 (BICD cargo adaptor 2)
- MAP1A (microtubule associated protein 1A)
- MARK4 (microtubule affinity regulating kinase 4)

Further genes annotated to more specific terms (4):
- ACTR1B (actin related protein 1B)
- DCTN2 (dynactin subunit 2)
- JUP (junction plakoglobin)
- PALM (paralemmin)

Identifier: GO:0008093
Parent terms: is a protein-macromolecule adaptor activity
Child terms with annotated genes: cytoskeletal protein-membrane anchor activity (4)
